microRNA set: multiple spine synapse organization, single dendrite (GO:0150090)
Species: Mus musculus
Database: miEAA, GO Annotations indirect mature

microRNAs (5):
mmu-miR-3470a, mmu-miR-3473d, mmu-miR-484, mmu-miR-532-3p, mmu-miR-674-5p
